Organism: Dictyostelium discoideum
Source: Gene Ontology annotations
Aspect: molecular function
Evidence codes: IEA electronic annotation

Genes annotated directly: enables, IEA (6):
clcE, clcA, clcC, clcF, clcB, clcD

Further genes annotated to more specific terms (1):
- DDB_G0290313 (hypothetical protein)

GO term: chloride transmembrane transporter activity
Enables the transfer of chloride ions from one side of a membrane to the other.
Identifier: GO:0015108
Synonyms: chloride ion transmembrane transporter activity
Parent terms: is a monoatomic anion transmembrane transporter activity
Child terms with annotated genes: chloride channel activity (7)
